# ribonucleoside triphosphate phosphatase activity

Organism: Gallus gallus
Source: Gene Ontology annotations
Aspect: molecular function
Further genes annotated only to more specific terms: 532
Evidence codes: EXP inferred from experiment; IBA biological aspect of ancestor; IEA electronic annotation; ISS sequence or structural similarity

Catalysis of the reaction: a ribonucleoside triphosphate + H2O = a ribonucleoside diphosphate + H+ + phosphate.

Genes annotated directly (9):
- ENTPD1 (ectonucleoside triphosphate diphosphohydrolase 1): enables, IBA; IEA
- ENTPD2 (ectonucleoside triphosphate diphosphohydrolase 2): enables, IBA; IEA; ISS
- ENTPD2L (ectonucleoside triphosphate diphosphohydrolase 2 like): enables, IBA
- ENTPD3 (ectonucleoside triphosphate diphosphohydrolase 3): enables, IBA; IEA
- ENTPD4 (ectonucleoside triphosphate diphosphohydrolase 4): enables, IEA; IBA
- ENTPD7 (ectonucleoside triphosphate diphosphohydrolase 7): enables, IEA; IBA
- ENTPD8 (ectonucleoside triphosphate diphosphohydrolase 8): enables, EXP PMID:11985621; EXP PMID:16101300; IBA; IEA
- ENTPD8L1 (ectonucleoside triphosphate diphosphohydrolase 8 like 1): enables, IBA
- ENTPD8L2 (ectonucleoside triphosphate diphosphohydrolase 8 like 2): enables, IBA

Genes annotated directly: enables, IEA (7):
- RHOT2 (ras homolog family member T2)
- RAB17 (RAB17, member RAS oncogene family)
- DHX29 (DExH-box helicase 29)
- RHOT1 (ras homolog family member T1)
- NTPCR (nucleoside-triphosphatase, cancer-related)
- DDX20 (DEAD-box helicase 20)
- ABCE1 (ATP binding cassette subfamily E member 1 (L blood group))

Identifier: GO:0017111
Synonyms: NTPase activity
Parent terms: is a pyrophosphatase activity
Child terms with annotated genes: GTPase activity (280); ATP hydrolysis activity (264); CTPase activity (4); ITPase activity (1)
